Organism: Homo sapiens
Source: Enrichr library Orphanet Augmented 2021
Set type: genes associated with a disease
Resource: http://www.orphadata.org/

Genes (102):
- PML (PML nuclear body scaffold)
- CTSZ (cathepsin Z)
- SLC12A4 (solute carrier family 12 member 4)
- RPS6KA4 (ribosomal protein S6 kinase A4)
- UNC93B1 (unc-93B1 regulator of TLR signaling)
- NFKBIE (NFKB inhibitor epsilon)
- GNAI2 (G protein subunit alpha i2)
- PLEKHO2 (pleckstrin homology domain containing O2)
- SLC39A13 (solute carrier family 39 member 13)
- RIN3 (Ras and Rab interactor 3)
- MAFK (MAF bZIP transcription factor K)
- JUNB (JunB proto-oncogene, AP-1 transcription factor subunit)
- PLK3 (polo like kinase 3)
- FRMD8 (FERM domain containing 8)
- CLCF1 (cardiotrophin like cytokine factor 1)
- STAT6 (signal transducer and activator of transcription 6)
- PPARD (peroxisome proliferator activated receptor delta)
- HDAC7 (histone deacetylase 7)
- NUDT18 (nudix hydrolase 18)
- RNF31 (ring finger protein 31)
- GSDMD (gasdermin D)
- ATF6B (activating transcription factor 6 beta)
- EHBP1L1 (EH domain binding protein 1 like 1)
- FURIN (furin, paired basic amino acid cleaving enzyme)
- ENG (endoglin)
- TOR4A (torsin family 4 member A)
- PLEC (plectin)
- CAPG (capping actin protein, gelsolin like)
- NAB2 (NGFI-A binding protein 2)
- TEKTIP1 (tektin bundle interacting protein 1)
- TBC1D2 (TBC1 domain family member 2)
- SLC16A3 (solute carrier family 16 member 3)
- KCNN4 (potassium calcium-activated channel subfamily N member 4)
- TTC7A (tetratricopeptide repeat domain 7A)
- PPP1R12C (protein phosphatase 1 regulatory subunit 12C)
- PNPLA6 (patatin like domain 6, lysophospholipase)
- ARSA (arylsulfatase A)
- CLCN7 (Cl-/H+ antiporter 7)
- VASP (vasodilator stimulated phosphoprotein)
- RELB (RELB proto-oncogene, NF-kB subunit)
- SH3BP1 (SH3 domain binding protein 1)
- PPP1R18 (protein phosphatase 1 regulatory subunit 18)
- METRNL (meteorin like, glial cell differentiation regulator)
- MAP3K11 (mitogen-activated protein kinase kinase kinase 11)
- ARAP1 (ArfGAP with RhoGAP domain, ankyrin repeat and PH domain 1)
- RARA (retinoic acid receptor alpha)
- PLEKHM2 (pleckstrin homology and RUN domain containing M2)
- MGAT1 (alpha-1,3-mannosyl-glycoprotein 2-beta-N-acetylglucosaminyltransferase)
- IER3 (immediate early response 3)
- GRN (granulin precursor)
- SBNO2 (strawberry notch homolog 2)
- HDAC10 (histone deacetylase 10)
- AP5B1 (adaptor related protein complex 5 subunit beta 1)
- LGALS1 (galectin 1)
- MOGS (mannosyl-oligosaccharide glucosidase)
- TGFB1 (transforming growth factor beta 1)
- TYK2 (tyrosine kinase 2)
- MAN2B1 (mannosidase alpha class 2B member 1)
- DHX58 (DExH-box helicase 58)
- HELZ2 (helicase with zinc finger 2)
- PARP10 (poly(ADP-ribose) polymerase family member 10)
- ICAM1 (intercellular adhesion molecule 1)
- SLC75A1 (solute carrier family 75 member 1)
- CTDSP1 (CTD small phosphatase 1)
- HPS6 (HPS6 biogenesis of lysosomal organelles complex 2 subunit 3)
- CCDC61 (coiled-coil domain containing 61)
- TBC1D10A (TBC1 domain family member 10A)
- MVP (major vault protein)
- KCTD11 (potassium channel tetramerization domain containing 11)
- CALHM2 (calcium homeostasis modulator family member 2)
- ARHGEF1 (Rho guanine nucleotide exchange factor 1)
- IKBKE (inhibitor of nuclear factor kappa B kinase subunit epsilon)
- IRF3 (interferon regulatory factor 3)
- WDR81 (WD repeat domain 81)
- C8orf58 (chromosome 8 open reading frame 58)
- LRP10 (LDL receptor related protein 10)
- TRAPPC14 (trafficking protein particle complex subunit 14)
- IL4R (interleukin 4 receptor)
- RAB35 (RAB35, member RAS oncogene family)
- STX4 (syntaxin 4)
- RAB43 (RAB43, member RAS oncogene family)
- TCIRG1 (T cell immune regulator 1, ATPase H+ transporting V0 subunit a3)
- AP5Z1 (adaptor related protein complex 5 subunit zeta 1)
- CHPF2 (chondroitin polymerizing factor 2)
- RIN1 (Ras and Rab interactor 1)
- TEPSIN (TEPSIN adaptor related protein complex 4 accessory protein)
- LMF2 (lipase maturation factor 2)
- SLC8B1 (solute carrier family 8 member B1)
- TNIP1 (TNFAIP3 interacting protein 1)
- STK11IP (serine/threonine kinase 11 interacting protein)
- BCL3 (BCL3 transcription coactivator)
- ERF (ETS2 repressor factor)
- EML3 (EMAP like 3)
- SIPA1 (signal-induced proliferation-associated 1)
- OGFR (opioid growth factor receptor)
- NFKB2 (nuclear factor kappa B subunit 2)
- RELA (RELA proto-oncogene, NF-kB subunit)
- ELF4 (E74 like ETS transcription factor 4)
- LASP1 (LIM and SH3 protein 1)
- TICAM1 (TIR domain containing adaptor molecule 1)
- ZC3H12A (zinc finger CCCH-type containing 12A)
- MFSD12 (major facilitator superfamily domain containing 12)

Gene list: Solitary fibrous tumor/hemangiopericytoma ORPHA:2126
